# Delta24(24-1) sterol reductase activity

Organism: Caenorhabditis elegans
Source: Gene Ontology annotations
Aspect: molecular function
Evidence codes: IBA biological aspect of ancestor

Catalysis of the reaction: ergosterol + NADP+ = ergosta-5,7,22,24(24(1))-tetraen-3beta-ol + H+ + NADPH.

Genes annotated directly (2):
- dhcr-24 (Delta(24)-sterol reductase;Delta(24)-sterol reductase homolog dhcr-24): enables, IBA
- Y7A5A.1 (Delta(24)-sterol reductase): enables, IBA

Identifier: GO:0000246
Synonyms: D24(24-1)-sterol reductase activity; sterol delta-24(28) methylene reductase activity; sterol delta-24(28) reductase activity
Parent terms: is a oxidoreductase activity, acting on the CH-CH group of donors, NAD or NADP as acceptor
